Gene set: usp19
Species: Homo sapiens
Database: Harmonizome dataset GeneRIF Biological Term Annotations
Description: ubiquitin specific peptidase 19.  (NCBI Entrez Gene Database, 10869)
Set type: biological term
Association: gene-biological term associations from literature-supported statements describing functions of genes
Measurement: association by literature curation

Genes (8):
SIAH2 SIAH1 HIF1A HNRNPU BIRC2 USP19 CDKN1B BIRC3
